GO term: regulation of protein complex stability
Species: Rattus norvegicus
Database: Gene Ontology annotations
Description: Any process that affects the structure and integrity of a protein complex by altering the likelihood of its assembly or disassembly.
Identifier: GO:0061635
Parent terms: is a regulation of biological quality
Aspect: biological process
Evidence codes: IDA direct assay; IEA electronic annotation; ISO sequence orthology; ISS sequence or structural similarity; NAS non-traceable author statement

Genes annotated directly (5):
- Luzp1 (leucine zipper protein 1): involved in, ISS; ISO
- Hsp90aa1 (heat shock protein 90 alpha family class A member 1): involved in, NAS (has input Lamp2; part of chaperone-mediated autophagy; occurs in lysosomal membrane) PMID:18644871
- Hspa8 (heat shock protein family A (Hsp70) member 8): involved in, IDA (has input Lamp2; part of chaperone-mediated autophagy; occurs in lysosomal membrane) PMID:18644871
- Scoc (short coiled-coil protein): involved in, ISS; ISO
- Hsp90ab1 (heat shock protein 90 alpha family class B member 1): involved in, NAS (has input Lamp2; part of chaperone-mediated autophagy; occurs in lysosomal membrane) PMID:18644871

Genes annotated directly: involved in, IEA; ISO (5):
Atg14, Ncln, Snf8, Sqstm1, Tbx3

Genes annotated directly: involved in, ISO (4):
- Cstpp1 (centriolar satellite-associated tubulin polyglutamylase complex regulator 1)
- Irgm (immunity-related GTPase M)
- Tapbp (TAP binding protein)
- Trappc11 (trafficking protein particle complex subunit 11)

Genes annotated directly: acts upstream of or within, ISO (4):
Washc4 Cmtm4 Trex1 Elp6
